rno04114 Oocyte meiosis
Rattus norvegicus, miEAA, miRWalk Pathways mature

microRNAs (8):
- rno-miR-499-5p
- rno-miR-378a-3p
- rno-miR-290
- rno-miR-133b-3p
- rno-miR-320-3p
- rno-miR-1-3p
- rno-miR-206-3p
- rno-miR-494-3p
